Organism: Homo sapiens
Source: miEAA, miRTarBase mature

microRNAs (28):
hsa-miR-1226-3p, hsa-miR-1273h-5p, hsa-miR-1285-3p, hsa-miR-149-3p, hsa-miR-196a-3p, hsa-miR-30b-3p, hsa-miR-30c-1-3p, hsa-miR-30c-2-3p, hsa-miR-3187-5p, hsa-miR-3689a-3p, hsa-miR-3689b-3p, hsa-miR-3689c, hsa-miR-4728-5p, hsa-miR-4733-5p, hsa-miR-5189-5p, hsa-miR-612, hsa-miR-661, hsa-miR-6779-5p, hsa-miR-6780a-5p, hsa-miR-6785-5p, hsa-miR-6788-5p, hsa-miR-6799-5p, hsa-miR-6849-3p, hsa-miR-6860, hsa-miR-6883-5p,
hsa-miR-7106-5p, hsa-miR-887-5p, hsa-miR-939-3p

microRNA set: TMPRSS11BNL
